GO term: RNA polymerase III general transcription initiation factor activity
Species: Bos taurus
Database: Gene Ontology annotations
Description: A general transcription initiation factor activity that contributes to transcription start site selection and transcription initiation of genes transcribed by RNA polymerase III. Factors required for RNA polymerase III transcription initiation include TFIIIA, TFIIIB and TFIIIC. RNA polymerase III transcribes genes encoding short RNAs, including tRNAs, 5S rRNA, U6 snRNA, the short ncRNA component of RNases P, the mitochondrial RNA processing (MRP) RNA, the signal recognition particle SRP RNA, and in higher eukaryotes a number of micro and other small RNAs, though there is some variability across species as to whether a given small noncoding RNA is transcribed by RNA polymerase II or RNA polymerase III.
Identifier: GO:0000995
Synonyms: RNA polymerase III general initiation factor activity
Parent terms: is a general transcription initiation factor activity
Aspect: molecular function
Evidence codes: IBA biological aspect of ancestor; IEA electronic annotation; ISS sequence or structural similarity

Genes annotated directly (5):
- BRF1 (BRF1 RNA polymerase III transcription initiation factor subunit): enables, IBA
- GTF3C1 (general transcription factor IIIC subunit 1): enables, IBA; IEA
- GTF3C2 (general transcription factor IIIC subunit 2): enables, IBA; IEA
- GTF3C3 (general transcription factor IIIC subunit 3): enables, IBA; IEA
- TBP (TATA-box binding protein): enables, ISS

Genes annotated directly: enables, IEA (5):
SNAPC4, GTF3C4, GTF3C6, GTF3C5, SNAPC5
